pipecolic acid N-hydroxylase activity
Arabidopsis thaliana, Gene Ontology annotations

Catalysis of the reaction: L-pipecolic acid + NAD(P)H + O2 + H+ = N-hydroxypipecolic acid + NAD(P)+ + H2O.

Identifier: GO:0062047
Parent terms: is a oxidoreductase activity, acting on paired donors, with incorporation or reduction of molecular oxygen, reduced flavin or flavoprotein as one donor, and incorporation of one atom of oxygen
Aspect: molecular function
Evidence codes: IMP mutant phenotype

Genes annotated directly (1):
- FMO1 (flavin-dependent monooxygenase 1): enables, IMP PMID:29576453
